Organism: Homo sapiens
Source: DGIdb

Targets (16):
- ATAD5 (ATPase family AAA domain containing 5): DTC
- ATM (ATM serine/threonine kinase): DTC
- ATXN2 (ataxin 2): DTC
- GMNN (geminin DNA replication inhibitor): DTC
- GPR55 (G protein-coupled receptor 55): DTC
- HTT (huntingtin): DTC
- IDH1 (isocitrate dehydrogenase (NADP(+)) 1): DTC
- MAPK1 (mitogen-activated protein kinase 1): DTC
- MAPT (microtubule associated protein tau): DTC
- NPSR1 (neuropeptide S receptor 1): DTC
- POLB (DNA polymerase beta): DTC
- POLI (DNA polymerase iota): DTC
- S1PR1 (sphingosine-1-phosphate receptor 1): DTC
- S1PR4 (sphingosine-1-phosphate receptor 4): DTC
- TRPA1 (transient receptor potential cation channel subfamily A member 1): activator; GuideToPharmacology
- XBP1 (X-box binding protein 1): DTC

Compound: ISOVELLERAL
